PRDM16-DT (Homo sapiens): relations recorded in curated interaction databases

PRDM16-DT interacts with APP (BioGRID) [PMID 21832049].